Organism: Mus musculus
Source: TFLink, small- and large-scale evidence (part 2 of 4)

Targets, continued:
Qpctl, Xkr8, Rgp1, Tpp2, Fut7, Xpnpep1, Carhsp1, Snu13, Itprid2, Ncf1, Chd1, Dph2, Snrnp48, Cables1, Sema4d, Ik, Sharpin, 2200002D01Rik, Tbccd1, Slc6a2, Tnfsf12, Polg, Cox5b-ps, Lin37, Eif4g3,
Armcx5, Kbtbd7, Hnrnpc, Alpk1, Camk2n1, Trappc13, Hcfc2, Vezf1, Vps13d, Aim2, Ampd2, Sar1a, Crybb1, Bcat2, Junb, Dnajc16, Asic1, Hcfc1, Arfgef3, Pde1b, Camta2, Nudt16, Sppl2a, Stpg2, Wdr75,
Trim67, Gm20449, Fam120a, St6galnac3, Lynx1, Elp2, Chchd10, Smim12, Rps21, Abcg2, Mettl22, Ergic1, Tsku, Ccdc102a, Cmc4, Xylb, Prpf40b, Anxa11, Rxrg, Ttc19, Casp9, Nr1h4, Cidea, Atp5po, Tmed4,
Gm15217, Phf11b, Ambra1, Gm11042, Bmpr1a, Becn1, Uap1l1, Nsun4, Slc11a2, Nop16, Rpn2, Dnase1l1, Fkbp5, Son, Arhgap35, Ccdc38, Rnase12, Abhd6, Jam2, Nudt17, Wdr47, Csad, Gm3411, Psmd4, Zfp831,
Cope, H1f10, Strbp, Trim17, Cntrob, Mon1a, Dedd, Golga2, Get1, Trub1, Klf2, Slc2a6, Nbn, Tedc2, Rpp25, Gstz1, Itln1, Cep83, Cnot3, Nfs1, Mtrf1l, Ctps1, Nol4, Sh2d4a, Etv4,
Gcsh, Dusp23, Ydjc, S100a1, Zkscan1, Abi3, BC049762, Lpar3, Slc27a3, Triqk, Gsg1l, Cd164l2, Homer2, Srp19, Drc8, Mtmr6, Cbfa2t3, Ehbp1, Pkp3, Top3a, Rpl26, Bsg, Katnb1, Smc4, Sulf1,
Tmem205, Fbxw8, Ssb, Henmt1, Ccdc47, Mcm2, Arel1, Zfp639, Cracdl, Vma22, Il1r2, Slc35a4, Otud5, Nckap5l, Mup3, Gm10643, Galr2, Trir, Adamts7, Kifbp, Nup188, Aco2, Dnajc11, Mthfd1, Tmem161b,
Bag2, Zfp91, Uox, Gatm, Tifa, Ubxn2a, Xpc, Rrbp1, Timm17a, Bub1, Or7g21, Zfyve21, Fetub, Rprd2, Slc35e4, Nphp4, Abcc1, Irs3, Marchf10, Arid2, Ssbp3, Ccdc71, Rbl1, Eif3j1, Atp5pb,
Sec14l1, Trpm5, Ddr1, Slc22a1, Slc46a1, Slc52a2, Plek, Fchsd2, Fubp3, Usp25, Pex19, Smad4, Psmd7, Adamtsl3, Clec2l, Islr2, Ecsit, Gpr19, Il1a, Pan2, Rnf167, Emc2, Mcmbp, Zdhhc21, Sgta,
Gm17175, Cyp4f16, Agbl5, Pstk, Hmgxb3, Rab27a, Nop58, Srebf2, Pigk, Cox18, Ddx55, Runx3, Dek, Gng8, Ppil4, Gtpbp2, Trio, Inmt, Zfp324, Ankrd33b, Akap8, Nxph4, Immp2l, Ddx41, Zfp1006,
Tmem271rt, Sesn1, Gm43552, Gm42791, Ippk, Cox7a1, Inpp4b, Tmem53, Uqcc2, D5Ertd579e, Pwwp3b, Unc79, Mgarp, Slc19a1, B3galnt2, Ube2m, Mtrex, Alkbh8, Kif24, Glis2, Il15, Nkiras1, Otulin, B4galt6, Ros1,
Akap1, Shmt2, Homez, Tmem243, Apol7a, Unkl, Rdh11, Selplg, Degs1, Fstl1, Sp3, Nkapl, Nectin2, Eme2, Mtarc1, Bet1l, Il27ra, Nup50, Aifm1, Zmym3, Arfip1, Npat, Mxd1, Pigo, Tbc1d17,
Rnf181, Ednrb, Fam20a, Lamc1, 2310022A10Rik, Evpl, Lpar2, Selenot, Srek1ip1, Tnfsf13, Nbeal1, Luzp1, Lims1, Yeats2, Pfkfb2, Scube2, Mycn, Irf9, Aldh3a2, Ufd1, Rassf5, Inpp5b, Taf11, Fubp1, Cish,
Rnase4, Cps1, Gltp, Tmem238, Klc1, Flad1, Trpv4, Aldh1b1, Rere, Cndp1, Zfp865, Ubn1, Acap2, Zc3h7b, Tnni2, Fscn2, Elp6, Zfp664, Galp, Gtf2e1, Sarm1, Sfrp2, Tcea1, Fgd4, Polr2l,
Trafd1, Idh3a, Shcbp1, Tmem143, Ipcef1, Bysl, Cyb5b, Ar, Scnn1b, Utp20, Slco5a1, Arpc5, Ndufv2, Fosl1, Lrrc15, Kcnip3, Ighj2, Zfp407, Anapc2, Arrb2, Serpina11, Rac2, Prkra, Traj3, Niban1,
Acsf2, Apoc2, Ppp2r1b, Gm20683, Erp29, Mdc1, Ipo4, Usp48, Pank1, Zfp1003, Lyn, Clp1, Slc68a1, Actr3b, Smim10l1, Scrt2, Dcun1d2, Rnf38, Wfdc3, Kcnh6, Fgfr2, Spag6, Ankrd44, Creg1, Pgm1,
Rpp14, Slc12a6, Ociad1, H4c1, Aloxe3, Dcaf8, Msl2, Tomm20, C2, Piwil4, Zer1, Hcn4, Pomk, St14, Fkbpl, Dnase1l3, Ddb2, Tpd52l1, Grhpr, Dpcd, Bckdk, Tsen54, Nfx1, Dipk1a, Maged2,
Cdh4, Neu2, Jade1, Atp6v1c1, Phtf1, H2ac18, 2700049A03Rik, Efnb1, Pitx3, Tpst1, Prep, Dnajb11, Klf15, Ism2, Slain2, Lmo7, Slc43a2, Fastkd5, Unc119b, Treh, Fam227a, Nol12, Hinfp, Polr2j, Zfp933,
Med13l, Spink2, Smagp, Lmbrd2, Brip1, Cln8, Mfn1, Kctd14, Rpl19, Atraid, Hoxa4, Mageh1, Cep135, Hemk2, Scly, Crebrf, Itga6, Gk5, Rpl27a, Carm1, Tmem40, Dpy19l3, Sptbn4, Mrpl17, Slc60a2b,
Cox5b, Zfp788, Tor1aip2, Fars2, Slc24a5, Unc5b, Pigp, Clcn6, Vps37a, Tent5d, Ifih1, Fbxl7, Ramp2, Neurl4, Gprc5b, Nudt5, Cers5, Tspan9, Xpnpep3, Hacl1, Dock1, Kctd20, Pigg, Gprin3, Ppp2r3c,
Hbs1l, Lamtor3, Marveld1, Immp1l, Atp2a2, Smpd3, Smap1, Gkap1, Hdc, Zmiz2, Atp8b4, Gm11214, Dohh, Sugp1, Sun2, Matn2, Sertad1, Mettl15, Cd276, Tprkb, Sgo2, Cnep1r1, Oacyl, Ckap2, Sf3b2,
Slc4a7, Tlr3, Acot4, Bin3, Inpp4a, Parg, B4galt7, Nqo2, Serpina1b, Zfp28, Pxdc1, Ankub1, Cdkn2c, Cenpe, Mndal, Ptdss1, Zfp511, Bst1, Slmap, Fundc2, Slc1a1, Sema3c, Efcab11, Alg13, Kcnc3,
Alg10, Entpd1, Zfpl1, Ubxn8, Ror1, Tmem144, Thsd7a, Flt3l, Armc10, Tbc1d32, Zkscan4, Rnf5, Pex3, Rgs3, Tmigd3, Tpm1, Zbtb16, Cdca3, Slc16a10, Prr14l, Coq10b, Dhx16, 9930111J21Rik2, Rom1, Kmt5c,
Mmp17, Hyi, Ttc7, Pcnx1, Tpp1, Vps28, Prdm15, Rfc1, Sgsh, Sdhaf2, Mdh1, Gpr132, Zhx1, Tsc22d2, Sinhcaf, Gpi1, Arhgap39, Hnrnph3, Ctnna3, Rasl12, Clybl, Zfp689, Mfsd12, Lce1i, Tex22,
Cysltr1, Cpxm2, Sirt2, Adcy3, Bcam, Rmnd1, Vps13b, Plagl2, Cpeb2, Mdm4, Arpc2, H2az2, Ccdc51, Cdc50a, Sbf2, Psmc3, Bcl7a, Ncaph, Abcc12, Accs, Cfl1, Zdhhc24, Extl2, Ccdc126, Zfpm1,
Lag3, Fndc10, Ifitm2, Drap1, Rab2b, Tcf25, Ttc1, Spcs3, Zfp821, Grb2, Aimp1, Nrg4, Triap1, Gm28044, Slc45a3, Syt2, Dnaaf5, Sox9, Mmp14, Pyroxd1, Gipc3, Tmsb10, Hk2, Sema4a, Aasdhppt,
Med8, Tmem64, Upp1, Itm2c, Lgals3, Ldlrad3, Or51h1, Glud1, Irf7, Ahnak, Wdr3, Aurkaip1, Sec22c, Ptpn7, Fkrp, Scfd2, Hrob, Fosl2, Acot13, Bmf, Ppm1m, Kidins220, Nlrc5, Cpd, 4930519P11Rik,
Ercc8, Pmm2, Yae1d1, P2rx5, Ccdc6, Il2rg, Wwp2, Hirip3, Ranbp2, Mpv17, Lrp1, Ciz1, Btrc, Efna5, Hspa8, Brd1, Gpr150, Wiz, Pi4k2b, Tie1, Fam114a1, Gm20715, Amdhd1, Edrf1, Mier2,
Ak8, Bmyc, Scoc, Timm21, Tnk1, Nfatc2, Urah, Primpol, Rc3h2, Itga1, Cfh, Mtnd6, Tex26, Gpt2, Bri3, Upf1, Aplp2, Lmbr1l, Lig4, Ica1l, Nmd3, Prrt1, Fbxw4, Lamc2, Pitpnm1,
Clptm1, Ttll13, Pld2, Actn3, Psd3, Micall2, Lins1, Calr, Galnt17, Nat9, Timcc, Cd55, Slc2a9, Ccdc88c, Smim33, Ech1, 3110070M22Rik, Slc6a3, Rufy4, Slc39a9, Ahrr, Relt, Tmem37, Arl5a, Timm8b,
Rasal3, Selenos, Ece2, Ikbkg, Ift56, Smim13, Cib1, Rab3gap1, Cit, Hlx, Trav4-4-dv10, Med9, Gzf1, Coq8a, Meiob, Zdhhc18, Cd109, Bnip2, Zfp286, Apoa5, Fnip2, Ube2e3, Ahcy, Krtap12-22, Dbf4,
Capn7, Tnip2, Magoh, Adss2, Tap1, Rps19, Bbof1, Tubgcp6, Hcls1, Cbln2, Csrp2, Josd2, Hspa4l, Prkag1, Naa12, Pstpip1, Shisa7, Aldh6a1, Pax8, Ttll11, Myl6, Kif1a, Zwilch, Retreg1, Satb1,
Cwc25, Snx32, Hectd2, Abcb9, Clasp1, Traj17, Fasn, Trappc11, Usf1, Lrrc28, H2-Q4, Crocc, Gdi2, Apoa4, Cnbd2, Npb, Rnf138, Nhlrc3, Decr1, Zfp597, Ncald, Ttc39c, Prickle4, Haspin, Ppp2r5c,
Dhrs3, Mapk1ip1, Ube2r2, Or52r1b, Wdpcp, Cntfr, Fyco1, Cdk5rap1, Pomt2, Coq6, Cfap46, Zfp947, Nanog, Aldh16a1, Irgq, Gm14403, Clec5a, Wnk1, Plin3, B4galnt3, Cyp2d26, Nccrp1, Serpinb8, Sp5, Cops2,
Zfp942, Pum1, Atf5, Cep164, Tmem220, Inppl1, Etfb, Cald1, Kif6, Gpr156, Optc, Scarb1, Gpr27, Ccdc73, Pa2g4, Lhfpl7, Ano6, Samd8, Cnmd, Mamdc4, Prps1l3, Dscc1, Atm, Zmynd11, Zkscan17,
Ccnq, Sim1, Glg1, Zmynd15, Septin9, Rttn, Ccndbp1, Akt1, Smn1, Spr, Jak1, Ftsj1, Slk, Cd72, Gm20708, Sephs2, Ets1, Lsm8, Rpp21, Stk38l, Or5t15, H2-K1, Pla2g6, Dok7, Fam237b,
Slc16a2, Rpsa, Slitrk5, Chid1, Zfp444, Slc25a44, Acaa1a, 4930544D05Rik, Ptpn11, Elk3, Zscan2, Yars2, Ankrd27, Efhb, Ift88, Adamts3, Nudt3, Rpa3, Armcx2, Poglut2, Luc7l, Matk, Psmc3ip, Tmx4, Asl,
Ndufaf6, Snrpf, Zfp850, Spata7, Marchf2, Ubr3, Erh, Gsx1, Rnf157, Chdh, Pik3r5, Glt8d2, Zfp12, Zeb2, Ctsa, Me3, Maea, Fbxw9, Ing4, Mettl25, Gpr55, Sypl1, Tfap4, Oscar, Jpt1,
Ahnak2, Abcf1, Pih1d1, Ccdc17, Picalm, Ppp1r12c, Tmem234, Dnai7, Tm9sf4, Kif16b, Dad1, Btbd10, Scamp4, 4921504E06Rik, Gabarap, Zc3h10, Fermt2, Heatr5a, Tnfaip8l1, Ddx28, Mn1, Calr3, Eif4a3, Atp7a, Cirbp,
Rtl5, Socs5, Ctns, Wscd2, Zfp619, Uchl1, Itgav, Scamp2, Gm9837, Ccdc63, Ogfrl1, Tmem98, Gm14305, Naa40, Miga1, Alg14, Elf3, Hnrnpa0, Napsa, Zc2hc1a, Cimip5, Gm28557, Psph, Tm9sf2, Dhcr7,
Trank1, Bckdha, Rbck1, Cct4, Akap9, Rapgef6, Rin3, Palb2, Bcl7b, St6galnac6, Akap17b, Ddhd1, Apc2, Lmo1, Ngef, Tmem116, Gask1b, Hdac1, Esyt2, Mims1, Aspg, Mbtd1, Bnip3l, Pinlyp, Nfkbil1,
Srsf5, Aspn, Zfp820, Zfp397, Fbxl19, Tkfc, Rnf182, Ulbp1, Phf5a, Tchp, Bloc1s5, Egr2, Incenp, Dok2, Dtx3l, Mx2, Prex1, C1qc, Zfp574, Prss43, Sqstm1, Msh5, Tgtp2, Troap, Tmem258,
Pde4a, Tmie, Ank1, Aadat, Dkk2, Naa16, Mrps16, Uqcc6, Xkr4, Atosb, Cracr2b, Ezr, Cd6, Ro60, Zfp346, Hk3, Celf6, Glyctk, Ptma, Fbxl15, Cspg5, Vxn, Alyref, Ikbip, Exog,
Sema7a, Ctu2, Gphr, Aarsd1, Ankmy2, Zfp386, Dolpp1, Bbx, Gtf2ird1, Mzt2, Ctf2, Gprasp1, Cfap61, Nlrp1a, Itpka, Ano10, Cables2, Klhl12, Tomm5, Rcor1, Rsrc2, Lrrk1, Fignl1, Washc5, Rem2,
Slc20a1, Bbs10, Enah, Prmt5, Slc22a5, Ybey, Taf1c, Tnfaip8l3, Tmem263, Gm20379, Mypop, Ramp3, Lrrc66, Mettl16, Rdh16f1, Plcb4, Plekhs1, Ctxn1, Rpap2, Fos, Atp1b3, Dalrd3, Zfc3h1, Tssk6, Acat2,
Pagr1b, Clcn5, Rsph3a, Wdr35, Exosc8, Trmt1l, Tmem51, Glipr2, Zfp712, Mnx1, Grsf1, Jup, E2f7, Dpp9, Evl, Albfm1, Cabyr, Cox6b1, Mettl18, Dld, Klhl7, P4hb, Ubap1, Mknk2, Casp7,
Kazald1, Gnas, Rfx5, A4galt, Sncb, Dzank1, Ccdc13, Tmbim6, 4833439L19Rik, Kcng3, Gstp1, Zfp825, Cdr2, Etv5, Ddit4l, Ifit1, Cldn12, Yipf1, Mims2, Il1r1, Ska3, Plxdc1, Pla2g3, Zfp277, Gtf2h5,
Bcl7c, Rabac1, Lrriq4, Klhl42, Scn1a, Ppcs, Bnip1, Rnf34, Ppp2r5e, Cyp2a12, Epha3, Gpatch11, Sik2, Fbxo34, Rilp, Tlk2, Lekr1, Dhfr, Irgm2, Babam1, Isy1, Aasdh, Tctn3, Acbd6, Dctn6,
Ube2z, Ptpn3, Lats2, Pttg1ip, Pdzd4, Noc4l, Cxcl2, Gm2a, Rmi1, Cdc42ep4, Prss44, Aldob, Kirrel2, Edar, Cacfd1, Exph5, Asxl1, Fli1, Yes1, Tmem154, Myo1c, Plpp1, Pxylp1, Cct7, Ino80c,
Efna4, Pheta1, Mettl9, Rmp64, Smg5, Vrk1, Nop56, Gas2l3, Ap1s1, Zmiz1, Gm28047, Neil2, Jkamp, Nipa1, Kit, Klrk1, Gm20441, Fastkd3, Cadm4, Tmcc2, Znhit1, Ppt2, Zfp513, Vkorc1, Fadd,
Nppc, Nedd1, Prmt2, Dbnl, Mtrr, Dlx4, Dgat1, Tmem253, Arhgap21, Khdc1b, Mysm1, Fmn2, Rtn4r, Eef1akmt1, Trav14-3, Cd24a, Psma6, Ube2h, Aldh4a1, Slc25a35, Derl1, Bod1, Pofut2, Mad2l2, Gm10642,
Nlrp12, Frmd3, Npm3, Dmac2l, Ngb, Mt1, Lat2, Ctbp1, Ncf4, Kcnab2, Rab5if, Trmt44, Ccne2, 2310061I04Rik, Cdk11b, Ca5a, Ccr5, Zfp944, Dynlt4, A430033K04Rik, Ccdc158, Slc7a11, Rbm8a, Exoc3, Dpysl5,
Map4k4, Vipr2, Tigd5, Mrpl16, Il7, Hspd1, Wac, Ccdc163, Dtl, Ssrp1, Grm4, Ctnnd1, Pop4, Abcg1, Gemin5, Fam53a, Trrap, Dpp3, Rdh9, Nudt8, E2f5, Pomgnt1, Eri1, Acsl3, Adgb,
Lta4h, Kif9, Ccdc66, Camsap1, Slc6a15, Sgsm2, Cd9, Fem1a, Pbx4, D16Ertd472e, Aff4, Paxip1, Lrp8, Sec24b, Trnau1ap, Sash3, Dbi, Snrk, Noxo1, Zfp882, Emc6, Nt5e, Synpo, Cbfa2t2, Snx21,
Gca, Spc24, Flvcr2, Zfp518a, Clec10a, Lats1, Syt14, Stxbp5l, Atp6v0b, Supt5, Nasp, Mc5r, Kif23, Tfb1m, Rab8a, Tpx2, Epha2, S100a6, Rcl1, H2-Q7, Hsd3b7, Ppp1cb, Atxn7, Ppp1r9a, Zfp27,
Duoxa2, Ccdc162, Atosa, Rad54l, Ccdc25, Ptp4a2, Aldh1l1, Sack1e, Vegfb, Cnot11, Pcdhgb7, Stx2, Eci3, St6gal1, Xkr6, Gna12, Oxct1, Elavl1, Rps11, Stt3a, Zdhhc8, 4930503L19Rik, Kif2a, Spock1, Tmt1b,
Slc23a4, Tubd1, Zfyve28, Zfp704, Fcor, Morc2a, Hectd3, Ceacam1, Nedd4l, Zfp3, Rmc1, H2bc7, Nr2c1, Sack1h, Slc75a1, Ranbp6, Kng1, Pgap3, Mocs2, Shisal2b, Dstyk, Pecam1, Adk, Padi2, Plekhg2,
Ppwd1, Ralgps2, Pdia3, Zmynd19, Tmco4, Anapc5, Cdo1, Gm44503, Slc22a17, Maff, Trim36, Cgn, Cdc25a, Wars2, Abcb8, Sec24d, Hck, Miip, Cacna1a, Obi1, Akap5, Zc3h18, Ephx1, Chst13, Apbb1ip,
Cdkn1a, D130043K22Rik, Fam124a, Zmat1, Obscn, Brme1, Snrpe, Tpm3, Zfp493, Dffa, Ptp4a1, Als2cl, Scpep1, Pcgf3, Il27, Tgif2, Rpl3, Lcp2, Ppp4r3b, Nrm, Bdh2, Cic, Cops7a, Tma16, Fbl,
Dlx1, Sbsn, Sorbs3, Def8, Slc36a1, Cd59b, Vamp1, Lmna, Zfp740, Or52b3, Slc25a31, Racgap1, Per2, Zfp866, Mrpl23, Tsfm, Mtmr9, Skic3, Dnah1, Tatdn3, B4galt4, Mcrip2, Srrm4, A130051J06Rik, Cep85l,
Nono, Ddx21, Folr1, Gjb1, Epb41, Hira, Clmn, Nudt22, Ube2v2, Il10rb, Slc18b1, Zfp609, Gnpat, Mzf1, Zfp260, Tbl2, Tprn, Pih1d2, Akr1c19, Trpv2, Tgfbr1, Lpp, Ppfia3, Slamf7, Slc38a1,
Rgsl1, Rfx3, Ska1, Shfl, Tacc1, Mphosph8, Hif1an, Arl11, Ghitm, Rnft2, Cdc40, Zfp598, Rapgef1, Cenpq, Zmynd10, Acss2, Dll1, Bod1l, Ppp1r3d, Cd34, Ndfip1, Crat, Sned1, Cox6c, Tesk1,
Klhl20, Jmjd8, Mrpl41, Dym, Rskr, Ccnl1, Zfp710, Prkar1b, Nek8, Larp7, Pstpip2, Klf10, Hdac5, Tbl1xr1, Cars1, Mbd3, Cop1, Pask, Gtf3c6, Htr1f, Usp28, Aldh18a1, Ikbkb, Slc27a6, Tnpo2,
Tas1r1, Rpl22l1, Psmb4, Ilk, Tmem126a, Hectd4, Nr2c2ap, Cx3cl1, Ino80d, Eloc, Helz, Gpc5, Notum, Phactr3, Fndc3a, Slc27a5, Cinp, Lmod1, Nfatc3, Cmah, Bltp1, Tmem79, Ppil2, Gm10912, Samtor,
Faap20, Zfp946, R3hcc1l, Epo, Or5t18, Mcm3ap, Pmf1, Dpf2, Ganc, Bcan, Tmco1, Hsf4, Disp2, Gpaa1, Anapc13, Col26a1, Zscan21, Rnf111, Chmp6, Ostc, Nde1, Ndc1, Xbp1, Lrrk2, Smarcc1,
Uap1, Zfp316, Rnf126, Ddhd2, Zfp628, Slc39a10, Ppp1r35, Smad7, Snap23, Hyal1, Spsb2, Slf1, Klb, Sh3bgrl3, Mef2a, Gnmt, Gstm1, Gmip, Tmem259, Hmg20b, Mmp11, Tmem183a, Epb41l4b, Dyrk2, Ccdc50,
Dock11, Hs3st3b1, Fscn1, Eif3h, Ankrd17, Ecpas, Mapk8ip1, Gfpt2, Phtf2, Hspa1b, Vps72, Rnf217, Ash2l, Chadl, Rtel1, Apoo, Sik3, Tmc3, Bsdc1, Nhlrc2, Chd1l, Uba6, Ctbp2, Garin5a, Hgs,
Ruvbl1, Slc10a4-ps, Plekha6, Ccdc90b, Crybb3, Sh3bgrl, Trim21, Ttll5, Nedd8, Uevld, Cibar1, Slc50a1, Ptk2, Ddx47, Ift122, Epb41l1, Areg, Camk2g, Ntn1, Gtf3c4, Acacb, Plrg1, Pramel12, Sdhaf4, Slc35e1,
Get4, Atxn7l2, Supt6, Fam110a, Fosb, Gm29427, Tap2, Ift80, G6pc3, Zfp322a, Kntc1, Ulk3, 4930519G04Rik, Set, Hcfc1r1, Lrp11, Slc2a4, Vac14, Samhd1, Tmem135, Mecr, Ints6, H1f1, Grpel1, Cspp1,
Lrrcc1, Mgl2, Exo5, Dhrs13, Snf8, Exosc7, Prpf38a, Rxylt1, Pura, Pdzd7, Dhtkd1, Aifm2, Grin1, Tspan12, Fhl3, Meiosin, Sltm, Cep97, Zfp296, Ero1b, Micu1, Akr1a1, Crk, Ca9, Cuedc1,
Eif4h, Gstt1, Asb7, Gbp8, Mis12, Surf1, Cct5, Ahi1, Dennd6a, Fhad1, Cdk7, Yod1, Baz2a, Cyhr1, Fuom, Ap2a1, Gm20479, Mmp8, Hsd17b7, Snrpb2, Dner, Impa2, Col23a1, Eps15, Palld,
Plekho1, Stub1, Trim30d, Per1, St3gal3, Cspg4b, Myo15a, Ppp3r1, Bag4, Gpr62, Cenph, Lrrc8b, Inpp1, Rab15, Vangl2, Zfp995, 9430015G10Rik, Limd2, Cflar, Asrgl1, Klhdc10, Mindy3, Rflnb, Ppa2, Pdgfra,
Mab21l3, Ndufaf8, Spsb3, Elmo2, Ephx2, Patz1, Scgb2b2, 9230106D20Rik, Six3, Prss46, Gcnt7, Naa10, Baiap3, Vegfa, Trim37, Idua, Palm3, Urad, Sema3g, Ndufa1, Nipa2, Strn3, Znhit6, Obsl1, Or52b4i,
Saysd1, Tra2b, Kmt5b, Hnrnpa2b1, Ptrh1, Toe1, Ndufaf5, Sdha, Cdk15, Mdm2, Gcfc2, Mapk3, Kcnmb3, Ptprf, Dag1, Chd3, Vdac1, Arpc3, Pdzd2, Cirsr, Pfn4, Arhgap27, Timm10b, Adipoq, Top1mt,
Bend6, Nxt1, Rpap3, Glb1l, Fer, Gbe1, Arl8a, Abl2, Smox, Cdca7, Hyou1, Golga7, Ppp1r11, Armc8, Rtn4rl1, Sntb1, Tmem120a, Ywhah, Sema3d, Pter, Gm10720, Nr1h3, Marcksl1, Tnfsf10, Nek1,
Rps3, Spats2, Bcl2l2, Drc3, C1galt1, Adam5, Mnt, Gm11627, Ccdc85c, Tcta, Stap2, Odad4, Pex26, Pspc1, Lbp, Rars2, Ablim2, Eci2, Cpsf2, Zfand1, Dido1, Cdkn2aip, Clta, Acaa2, Vsig10,
Bcas3, Pmpca, Map3k2, Rab10, Acadvl, Sod2, Ell3, Snw1, Fmn1, Kcnk10, Usp15, Chd7, Kif22, Batf2, Pecr, Rwdd4a, Psma2, Klhl2, Slc1a2, Pars2, Ephb1, Nfxl1, Gga3, Fsip2, Ogt,
Pou2af3, Setdb2, Nexn, Hmgcr, Tia1, Dmtf1, Slc11a1, Agpat1, Lhx2, Pnp2, Tnfsf9, Zfp637, Aebp1, Taf1, Mbd5, A1cf, Surf6, Tsg101, Rp9, Kcnip2, E2f4, Stip1, Adrb2, Ddi2, Txndc17,
Pidd1, Rchy1, Dynlt2b, Spata24, Tma7, Npl, Slc39a8, Tomt, Fau, Acot9, Heatr6, Rundc3a, Mcts1, Slc2a1, Nufip1, Lrrc61, Gamt, Zfp408, Ginm1, Teddm2, Huwe1, Shmt1, Mtfr1, U2surp, Bend3,
Rfx2, Gse1, Slc25a20, Thop1, Rtn1, Dnajc6, Fam91a1, H13, Gdap2, Reep3, Zbtb48, Ddx50, Il7r, Gm11992, Tatdn2, Spon1, Celf5, Dync1li2, Inafm1, Snrnp25, Ube2k, Cntn4, Fitm2, H2bc22, Ghr,
Macir, Grik4, Phldb3, Tfr2, Rpl10l, Gbp7, Nlrp1b, Aif1l, Gpkow, Nxn, Mms22l, A730061H03Rik, Ppp1r15b, Tspan4, Irf2, B3galt4, Hdac9, Zfhx2, Cxcr6, Lmtk2, Gbp10, Pgm2, Fgfbp3, Hif3a, Acp5,
Ccdc74a, Msc, Vdr, Prkcsh, Ccdc85b, Esrp1, Or10g1, Dcp1b, Brcc3, Abcf3, Noc3l, Zfp318, Prcd, Nectin3, Cybc1, Tmppe, Ppp1r7, Osgin1, Mtcl1, Pdf, Ikzf3, Tamm41, Cwc15, Oser1, Hspb9,
Pacsin3, Thap7, Cct8, Stom, Dnaaf2, Lrr1, Gbp11, Lzts1, Map7d1, Defb42, Skint4, Fermt3, Gprc5a, Zc3h11d, Mfap3, Loxl3, Gskip, Wls, Meis1, Mrpl24, Naa80, Trim66, Ctdsp2, Dipk1b, Yaf2,
Coro6, Surf2, Dusp4, Asb8, Pbld1, Tnrc6a, Cyp51, Rpl9, Prkar2b, Art2b, Vmac, Rfx7, Wsb1, Dync2h1, Fahd2a, Med12l, Banp, Rab14, Pus1, Txnl4b, Cgas, Phf6, Selenoi, Mtf1, Lztfl1,
Mrm2, Mea1, Serpinf1, Dpp7, Tbcb, Aars1, Ankrd6, Dusp13, Usp54, Ednra, Fzd4, Maf1, Psmg2, Ccdc117, Cetn2, Rcn1, 4930558K02Rik, Ttll9, Scrn3, Sec16b, Serpinb9, Smg1, Pcdh1, Tha1, Scnm1,
Tbx20, U2af1l4, Polr1h, Csnk1g2, Socs2, Rnf19a, Slc1a4, Ccng1, Ephb6, Bsn, Nup54, Tuba4a, Ankrd65, Hint3, Phf21b, Mfap1b, Sla, Rtkn2, Clcn3, Cntd1, Trim41, Rap1gds1, Cyfip2, C3ar1, Podxl2,
Dyrk3, Cyth2, Mettl2, Nr2f6, Zfp976, Rnf4, Rcc2, Metap1d, Dbr1, Smc2, Sfxn5, Cetn4, Grap, Golph3l, Ivd, Gpatch2l, Rreb1, Limk2, Khdrbs2, Gdpgp1, Slc17a5, Cd320, Zfp275, Clint1, Trp53,
Zbtb6, C1s1, Mt2, Prdx1, Runx2, Dus1l, Pcdhga4, Macroh2a1, Haus6, Fgfr3, Hacd1, Zcchc8, Clasrp, Ccdc59, Rb1cc1, Trmt2a, Ifi203, Rdm1, Slc33a2, Pgbd1, Rabgap1l, Prdm10, Ppp2r5d, Rfc3, Prmt6,
Ifi205, Rasgef1b, Card10, Ribc1, Crtc2, Inpp5f, Rbm18, Itih1, Rora, Nit1, Sel1l, Uroc1, Dhx58, Hgf, Cnksr1, Dap, Ccna2, Mrpl44, Gatad2b, Cd300c2, Rpusd2, Stard3nl, Plekho2, Dlx2, Tox4,
Jarid2, Pcsk7, Dusp7, Cnr1, Nucb2, Pdik1l, Ddx18, St6galnac2, Rasl10a, Ssh2, Rasal1, Ap2s1, Lsm14a, Pqbp1, Klf4, Diablo, Ptbp1, Taf6, Steap4, Enoph1, Snx6, Mia2, Atg13, Trappc3, Ifnlr1,
Vrk2, Noto, Ccdc122, Slc25a53, Ost4, Insig1, Fbxo3, Paox, Tm2d2, Elf1, Fcsk, Kifc2, Poc5, Zgrf1, Sbno1, Ca12, Pou6f1, Il17ra, Bcl6, Srsf3, Fam222b, Saxo6, Zrsr2-ps1, Cdc5l, Slc38a10,
Tnfsfm13, Kcna3, Klhdc1, Mapk8ip2, Fbxo11, Med18, Mapk1, Arhgef16, Cux1, Hdhd3, Parpbp, Nudc, Dnm1, Mrpl42, Ccdc88b, Cenpl, Ints13, Tbc1d9, Ephb4, Dclk1, Gm6899, Usp33, Tmt1a, Rab20, Bbs2,
Golim4, Commd1b, Foxb2, Gpatch1, Cstad, Celf3, Pde4b, Pde8a, Chd9, Gtse1, Azi2, Foxl3, Tnfrsf26, Carmil1, Jade3, Cand1, Rtraf, Kctd13, Pcna, Lcmt1, Ugt1a1, Cnot9, Tacc2, Entpd5, Plekhh1,
Cmc1, F5, Kat6a, Galnt1, Gpd1, Plxnd1, Edil3, Zbtb7a, Tmem11, Gm29609, Naa38, Grina, Kcnn2, Casp6, Prpf8, Cdkn2a, Vipas39, Rab12, Ahctf1, Sc5d, Setd1a, Plcb2, Capstert, Eif2ak4, Nlrc4,
2610008E11Rik, Arhgap18, Scmh1, Pgm5, Apoc1, Tpr, Isca1, Cd160, Mib2, Asz1, Crkl, Fbxo39, Ly75, Mtx1, Gars1, Gpat3, Zpr1, Wdr13, Pipox, Cyp1a2, Wap, Araf, Bcl6b, Manf, Abtb1,
Hadh, Oplah, Phax, Tspan13, Mettl27, Ifnar1, Hoxb6, Sstr3, Naglu, Mynn, Cebpd, Cfap77, Slc4a8, Map2, Pfkfb4, Sfswap, Birc5, Hsd3b6, Tex30, Gsta4, Klf11, Arcn1, Plxna2, Cd37, Or6d12,
Cdt1, Uqcrh, Dusp8, Sec22a, Tut1, Cdkl4, Ggt6, Cutc, Brd9, Terf2, Mief1, Ube2n, Irf3, Fam90a1b, Cdk9, Tmem74b, Sft2d1, Myef2, Ddx3y, Adtrp, Nr2f1, Ciart, Ptch1, Ankrd39, Fam219a,
Steap1, Sestd1, Edn3, Fggy, Usp5, P3h3, Agtrap, Sephs1, Triobp, Eps15l1, Zfp64, Kat14, Lhfpl2, Zfp105, Atpaf1, Dhx40, Sh3bgrl2, Phyhd1, Fto, Kyat1, Maf, Eeig1, Snx30, Nup42, Gstm4,
Gm20532, Prpf38b, Fbxw10, Tmem60, Ccnl2, Arhgap4, Psma4, Crebl2, Mdga2, Ctsh, Ahcyl1, Plxna1, Ikzf5, Hint2, Septin4, Slc6a20a, Rcan3, Ccnc, Rnaseh2b, Rhoq, Atat1, Ubl5, Sec61a2, Mppe1, Hspb6,
Ubash3b, Purg, Tal2, Czib, Cass4, Prmt3, Dnajc1, Mbip, Plekhm3, Chrna2, Bend5, Ncam1, Prox2, Cnbp, Fndc4, Tbc1d14, Ube2q2, Nt5dc3, Lgals3bp, Fam161a, Socs6, Plin5, Pan3, Gpatch3, Cdk5rap3,
Rab19, Mnat1, Acvr2a, Rev3l, Slc35a5, Dlgap3, Mmp25, Exd1, Oxr1, Chil3, Smbd1, Dhrs7b, Fbxo25, Rplp0, Dnai1, Eny2, Acot8, Sike1, Slbp, Nedd4, Dcxr, Man2a1, Myo5b, Mvb12a, Ank3,
Rpn1, Thap4, Csrp3, Wwox, Hnrnpa1, Cul4b, Sec61g, Srgn, Nlgn2, Adgra2, Id1, Edaradd, Hyal3, Upf3a, Rhbdd1, Nos2, Mapk8ip3, Tbc1d9b, Creb5, Tmem131, Dus2, Fads1, Dph1, Aldh9a1, Mpi,
Zfp773, Eva1b, Smarcd3, Tigd3, Ddx42, Arrdc1, Cds1, Stmn1, Mis18a, Fam163a, Ranbp3, Olfml3, Rph3a, Gadd45g, Plag1, Lzts3, Dhx29, Cyp4f15, Trim11, Megf9, Slc9a2, Mfap3l, Agpat2, Fbxl9, Cited2,
Kctd9, Pgk1, Sncg, Puf60, Zbtb14, Adcy4, Msh3, Uchl5, Cmtm8, Tstd1, Fcer1g, B3gnt2, Synrg, Lmln, Ubac2, S1pr5, C1galt1c1, Mrpl55, Kdm6b, Abitram, Rgn, Rnf115, Elmod3, Tbc1d8b, Atg2b,
Nherf1, Borcs7, Afg3l2, Kcnb1, Polr2h, Lgi4, Slc16a1, Cdc6, Hal, Ino80, Nhej1, Akr1d1, Map2k4, Bud13, Egfr, Nudt13, Nufip2, Gpatch4, Mcts2, Terf2ip, Snx11, Rps6kl1, Lmo4, Gpr84, Tab1,
Phospho1, Cd302, Heatr5b, Wdr77, Lingo2, Slc35g1, Qtrt1, Trp53i13, Kcng4, B930094E09Rik, Gmpr2, Gmeb2, Aldh1l2, Gtsf1, Cavin1, Tex261, Tk2, Sdccag8, Cblc, Fkbp8, Uvrag, Gpr176, Zmym1, Aspdh, Pabir1,
Wdr93, Bcl9l, Stk33, Pkdrej, Serpina5, Dok4, Uhrf1, Fam187b, Pilrb1, Creb3, Sack1f, Ciao1, Npr1, Gadd45b, Wsb2, Baiap2, Wdr18, Tex101, Rspo2, Fam216a, Cxcr4, Med27, Myo7a, Pus7, Ptms,
Ankle1, Npr2, Atf1, Trappc2b, Gnb3, Klhl18, Hsdl2, Megf8, Boll, Elp5, Kifc1, Prss53, Zbtb7c, Rpl17, Arhgef40, Cat, Spock3, Parp14, Hrh2, Tmx1, Rrm2b, Amt, Gdf6, Amhr2, Rftn2,
Tdrp, Cyp7b1, Duxf4, Fam184a, Clec4a1, Itpripl2, Idh3b, Zfp738, Morc4, Col4a2, Bcl2l11, Akap8l, Arhgef1, Midn, Arhgef10l, Sclt1, Copz1, Hsbp1, Ing1, Calm3, Prdm11, Cotl1, Bscl2, Npc2, Pla2g4e,
Klhl6, Polm, Ppih, Trpm2, Cdkn2b, Uqcrc1, Thap12, Plg, Rpl31, Cd300lb, Erg28, Fam120b, Rasa2, Wwp1, Aptx, Tbk1, Mylpf, Prr3, Mcidas, Odf2, Slc9d1, Siah2, Cfap298, Casp1, Tmem175,
Hnrnpab, Sae1, Tlr6, Zkscan16, Med6, Gtf3c2, Zfp551, Them6, Sgo1, BC016579, Sesn2, Clec2h, Rfx1, Calcoco1, C1qbp, Selenon, Iffo1, Mfsd6, Smlr1, Nup107, Dipk2a, Wdr26, Tpgs1, Cdcp1, Sec22b,
Mvd, Stat3, Edf1, Smim7, Chd2, Pdss1, Rasef, Tbc1d10a, Ptprs, Prpf4b, Rbks, Snx29, Fyn, Dapp1, Arf4, Bach2, Phf3, Tnfaip8l2, Psen1, Arhgef11, Katnal2, Ubb, Prune2, Tmem86b, Ptpn23,
Sumo3, Cdk5, Tecpr1, Hnrnpll, Rspry1, Rdh13, Mrps7, Eogt, Parp2, Gapvd1, Apmap, Lat, Gart, Atp5mk, Zfp839, Fryl, Cyp2d22, Prickle2, Scn4a, Psma3, Fgf2, Uqcr11, Vma12, Tceal8, Amot,
E2f3, Zfp568, Dtnbp1, Dusp15, Dlgap4, Epc2, Tmem94, 4930408O17Rik, Npdc1, Chmp5, Cstf3, Steap2, Safb, Zfp54, Ulk2, Pgm3, Catsperd, Cad, Gnb2, Csgalnact1, Tcf12, Mocs3, Bet1, Spag4, Aen,
Zfp790, Cpne7, Mtmr11, Amz1, Pglyrp1, Tkt, Rbp4, Zfp472, Usp38, Tcf15, Cbx4, Prmt7, Rab11fip2, Hps5, Ap2a2, Krt18, Fam151b, Ogfod1, C1qtnf1, Vegfc, Zdhhc14, Zfp11, Steap3, Zfp560, Zhx2

Transcription factor: Srebf1 (sterol regulatory element binding transcription factor 1)
